# Vesicular eruption

Organism: Homo sapiens
Source: Human Phenotype Ontology gene annotations

A type of acute-onset skin rash characterized by multiple vesicles, which are circumscribed, fluid-containing, epidermal elevation generally considered less than 10mm in diameter at the widest point. The fluid contained in a vesicle may be clear, serous, or hemorrhagic.

Genes with this phenotype in their diseases (1):
- IKBKG (inhibitor of nuclear factor kappa B kinase regulatory subunit gamma): Incontinentia pigmenti (ORPHA:464, very frequent)

Identifier: HP:0033697
Parent terms: is a Skin rash
